GO term: positive regulation of low-density lipoprotein particle clearance
Species: Macaca mulatta
Database: Gene Ontology annotations
Description: Any process that activates or increases the frequency, rate or extent of low-density lipoprotein particle clearance.
Identifier: GO:1905581
Synonyms: positive regulation of LDL clearance; up regulation of LDL clearance; up regulation of low-density lipoprotein particle clearance; up-regulation of LDL clearance; up-regulation of low-density lipoprotein particle clearance; upregulation of LDL clearance
Parent terms: is a positive regulation of lipoprotein particle clearance; is a regulation of low-density lipoprotein particle clearance
Regulates: positively regulates low-density lipoprotein particle clearance
Aspect: biological process
Evidence codes: IEA electronic annotation

Genes annotated directly (3):
- LDLRAP1 (low density lipoprotein receptor adaptor protein 1): involved in, IEA
- ANXA2 (annexin A2): involved in, IEA
- TREM2 (triggering receptor expressed on myeloid cells 2): involved in, IEA
